GO term: THO complex
Species: Caenorhabditis elegans
Database: Gene Ontology annotations
Description: The THO complex is a nuclear complex that is required for transcription elongation through genes containing tandemly repeated DNA sequences. The THO complex is also part of the TREX (TRanscription EXport) complex that is involved in coupling transcription to export of mRNAs to the cytoplasm. In S. cerevisiae, it is composed of four subunits: Hpr1p, Tho2p, Thp1p, and Mft1p, while the human complex is composed of 7 subunits.
Identifier: GO:0000347
Parent terms: is a nuclear protein-containing complex
Child terms with annotated genes: THO complex part of transcription export complex (5)
Aspect: cellular component
Evidence codes: IEA electronic annotation; ISS sequence or structural similarity

Genes annotated directly (5):
- thoc-3 (WD_REPEATS_REGION domain-containing protein): part of, ISS PMID:23285047
- thoc-2 (THO complex subunit 2): part of, IEA; ISS PMID:23285047
- thoc-1 (Death domain-containing protein): part of, ISS PMID:23285047
- thoc-5 (THO complex subunit 5): part of, ISS PMID:23285047
- thoc-7 (THO complex subunit 7 homolog): part of, ISS PMID:23285047
